EPHA10 (EPH receptor A10)
Homo sapiens, KEA3, HIPPIE library

Content: binding partners from HIPPIE

Interacting proteins (5):
CAMK2D FHL3 EPHA7 TFCP2 BANP
